exocrine gland
Mus musculus, Alliance of Genome Resources curated wild-type expression

Identifier: EMAPA:35327
Parent terms: is a gland; part of exocrine system
Child terms with annotated genes: salivary gland (2781); mammary gland (1040); bulbourethral gland of male (14); prostate gland (1153); male urethral gland (9); female urethral gland (2); exocrine pancreas (96); lacrimal gland (41); sweat gland (8); Brunner's gland (2); holocrine gland (48); merocrine gland (1); mucous gland (2)
Aspect: anatomical structure
Further genes annotated only to more specific terms: 3691

Genes expressed here (3):
- Dkk4 (dickkopf WNT signaling pathway inhibitor 4): (TS24, RNA in situ) PMID:37435631
- Edar (ectodysplasin-A receptor): (TS26, RNA in situ) PMID:23441037
- Foxi3 (forkhead box I3): (TS26, RNA in situ) PMID:23441037
